# NAD(P)H dehydrogenase (quinone) activity

Organism: Arabidopsis thaliana
Source: Gene Ontology annotations
Aspect: molecular function
Evidence codes: IBA biological aspect of ancestor; IDA direct assay; IEA electronic annotation

Catalysis of the reaction: NAD(P)H + H+ + a quinone = NAD(P)+ + a quinol.

Genes annotated directly (3):
- FQR1 (flavodoxin-like quinone reductase 1): enables, IDA PMID:11842161; IEA; IBA
- LTO1 (NAD(P)H dehydrogenase (quinone)s): enables, IDA PMID:20626653; IBA
- NDC1 (NAD(P)H dehydrogenase C1): enables, IDA PMID:26023160; IBA

Genes annotated directly: enables, IEA; IBA (4):
- AT4G36750 (Quinone reductase family protein)
- AT4G27270 (Quinone reductase family protein)
- AT5G58800 (Quinone reductase family protein)
- NQR

Further genes annotated to more specific terms (6):
NDA1 NDA2 NDB1 NDB2 NDB3 NDB4

Identifier: GO:0003955
Parent terms: is a oxidoreductase activity, acting on NAD(P)H, quinone or similar compound as acceptor
Child terms with annotated genes: NADPH dehydrogenase (quinone) activity (5); NADH dehydrogenase (quinone) (non-electrogenic) activity (12)
